# carotid artery disease

Organism: Homo sapiens
Source: Alliance of Genome Resources disease annotations
Evidence codes: IAGP association of genotype and phenotype; IDA direct assay; IEA electronic annotation; IEP expression pattern; IMP mutant phenotype

Pathological conditions involving the CAROTID ARTERIES, including the common, internal, and external carotid arteries. ATHEROSCLEROSIS and TRAUMA are relatively frequent causes of carotid artery pathology.

Associated genes (103):
- H19 (H19 imprinted maternally expressed transcript): marker via orthology, IEA based on H19 (Rno)
- XDH (xanthine dehydrogenase): implicated, IAGP PMID:18712049
- MMP3 (matrix metallopeptidase 3): marker via orthology, IEA based on Mmp3 (Rno)
- MIR223 (microRNA 223): marker via orthology, IEA based on Mir223 (Rno)
- IGF1 (insulin like growth factor 1): marker, IEP PMID:16181175
- PLAT (plasminogen activator, tissue type): marker via orthology, IEA based on Plat (Rno)
- NOTCH1 (notch receptor 1): marker via orthology, IEA based on Notch1 (Rno)
- CCL2 (C-C motif chemokine ligand 2): implicated via orthology, IEA based on Ccl2 (Rno) | implicated, IMP PMID:12223446
- MMP1 (matrix metallopeptidase 1): implicated, IDA PMID:15073384
- AGTR1 (angiotensin II receptor type 1): marker via orthology, IEA based on Agtr1a (Rno) | implicated, IAGP PMID:16519598
- MIR145 (microRNA 145): marker via orthology, IEA based on Mir145 (Rno)
- IL1RN (interleukin 1 receptor antagonist): implicated, IMP PMID:12754378
- PPARGC1A (PPARG coactivator 1 alpha): implicated via orthology, IEA based on Ppargc1a (Rno)
- PARP1 (poly(ADP-ribose) polymerase 1): marker via orthology, IEA based on Parp1 (Rno)
- MMP8 (matrix metallopeptidase 8): implicated, IDA PMID:16339461
- NOTCH3 (notch receptor 3): marker via orthology, IEA based on Notch3 (Rno)
- SLIT2 (slit guidance ligand 2): marker via orthology, IEA based on Slit2 (Rno)
- PTPN1 (protein tyrosine phosphatase non-receptor type 1): implicated via orthology, IEA based on Ptpn1 (Rno) | marker via orthology, IEA based on Ptpn1 (Rno)
- SERPINF1 (serpin family F member 1): implicated, IMP PMID:17525281
- RANGAP1 (Ran GTPase activating protein 1): marker via orthology, IEA based on Rangap1 (Rno)
- IGF1R (insulin like growth factor 1 receptor): marker via orthology, IEA based on Igf1r (Rno)
- CBL (Cbl proto-oncogene): marker via orthology, IEA based on Cbl (Rno)
- FGB (fibrinogen beta chain): implicated, IAGP PMID:9514419
- GC (GC vitamin D binding protein): marker via orthology, IEA based on Gc (Rno)
- AGT (angiotensinogen): implicated, IAGP PMID:17220293
- MAP3K5 (mitogen-activated protein kinase kinase kinase 5): marker via orthology, IEA based on Map3k5 (Rno)
- PDGFD (platelet derived growth factor D): marker via orthology, IEA based on Pdgfd (Rno)
- ALOX12 (arachidonate 12-lipoxygenase, 12S type): marker via orthology, IEA based on Alox12 (Rno)
- TFPI2 (tissue factor pathway inhibitor 2): marker via orthology, IEA based on Tfpi2 (Rno)
- CD40LG (CD40 ligand): marker, IEP PMID:16752185; IEP PMID:15817881
- SOD2 (superoxide dismutase 2): implicated, IAGP PMID:12732398
- IL18 (interleukin 18): implicated via orthology, IEA based on Il18 (Rno)
- HSPD1 (heat shock protein family D (Hsp60) member 1): marker, IEP PMID:16579988
- LTB4R (leukotriene B4 receptor): implicated via orthology, IEA based on Ltb4r (Rno)
- NOS3 (nitric oxide synthase 3): marker via orthology, IEA based on Nos3 (Rno)
- HP (haptoglobin): marker via orthology, IEA based on Hp (Rno)
- CTSS (cathepsin S): marker, IEP PMID:9691094
- PTGIS (prostaglandin I2 synthase): implicated, IMP PMID:9933282 | implicated via orthology, IEA based on Ptgis (Rno)
- FOXO3 (forkhead box O3): marker via orthology, IEA based on Foxo3 (Rno)
- HPR (haptoglobin-related protein): marker via orthology, IEA based on Hp (Rno)
- TGFBR2 (transforming growth factor beta receptor 2): marker via orthology, IEA based on Tgfbr2 (Rno)
- NOTCH2 (notch receptor 2): marker via orthology, IEA based on Notch2 (Rno)
- TNFRSF11B (TNF receptor superfamily member 11b): marker, IEP PMID:15117849
- ITGB3 (integrin subunit beta 3): marker via orthology, IEA based on Itgb3 (Rno)
- TGFB1 (transforming growth factor beta 1): marker, IEP PMID:17119348 | marker via orthology, IEA based on Tgfb1 (Rno)
- MYH9 (myosin heavy chain 9): marker via orthology, IEA based on Myh9 (Rno)
- GSTP1 (glutathione S-transferase pi 1): implicated, IAGP PMID:16973168
- PTPN11 (protein tyrosine phosphatase non-receptor type 11): marker via orthology, IEA based on Ptpn11 (Rno)
- MMP2 (matrix metallopeptidase 2): implicated, IDA PMID:16339461 | marker via orthology, IEA based on Mmp2 (Rno)
- HEYL (hes related family bHLH transcription factor with YRPW motif like): marker via orthology, IEA based on Heyl (Rno)
- LTA (lymphotoxin alpha): implicated, IAGP PMID:17065682
- ICAM1 (intercellular adhesion molecule 1): marker via orthology, IEA based on Icam1 (Rno)
- MYC (MYC proto-oncogene, bHLH transcription factor): marker via orthology, IEA based on Myc (Rno)
- B2M (beta-2-microglobulin): marker, IEP PMID:21546482
- DUSP1 (dual specificity phosphatase 1): marker via orthology, IEA based on Dusp1 (Rno)
- TAGLN (transgelin): marker via orthology, IEA based on Tagln (Rno)
- POSTN (periostin): marker via orthology, IEA based on Postn (Rno)
- UTS2 (urotensin 2): marker, IEP PMID:18338983
- ROBO1 (roundabout guidance receptor 1): marker via orthology, IEA based on Robo1 (Rno)
- SMAD3 (SMAD family member 3): marker via orthology, IEA based on Smad3 (Rno)
- TGFBR1 (transforming growth factor beta receptor 1): marker via orthology, IEA based on Tgfbr1 (Rno)
- UCP2 (uncoupling protein 2): implicated, IAGP PMID:15604415
- SREBF2 (sterol regulatory element binding transcription factor 2): implicated, IDA PMID:12801623
- AGER (advanced glycosylation end-product specific receptor): marker, IEP PMID:21906738 | marker via orthology, IEA based on Ager (Rno)
- PAPPA (pappalysin 1): marker, IEP PMID:12524241
- HEY2 (hes related family bHLH transcription factor with YRPW motif 2): marker via orthology, IEA based on Hey2 (Rno)
- GNB3 (G protein subunit beta 3): implicated, IAGP PMID:12624279
- SP1 (Sp1 transcription factor): marker via orthology, IEA based on Sp1 (Rno)
- HDAC4 (histone deacetylase 4): marker via orthology, IEA based on Hdac4 (Rno)
- PLA2G7 (phospholipase A2 group VII): marker, IEP PMID:22499993
- VCAM1 (vascular cell adhesion molecule 1): marker, IEP PMID:19717975
- CARMN (cardiac mesoderm enhancer-associated non-coding RNA): marker via orthology, IEA based on Carmn (Rno)
- SERPINE1 (serpin family E member 1): marker via orthology, IEA based on Serpine1 (Rno)
- CSF3 (colony stimulating factor 3): marker via orthology, IEA based on Csf3 (Rno)
- MMP9 (matrix metallopeptidase 9): marker via orthology, IEA based on Mmp9 (Rno) | implicated, IDA PMID:16339461
- KLF4 (KLF transcription factor 4): implicated via orthology, IEA based on Klf4 (Rno)
- TGFB3 (transforming growth factor beta 3): marker via orthology, IEA based on Tgfb3 (Rno)
- JAG1 (jagged canonical Notch ligand 1): marker via orthology, IEA based on Jag1 (Rno)
- CCNA2 (cyclin A2): marker via orthology, IEA based on Ccna2 (Rno)
- SELPLG (selectin P ligand): implicated, IAGP PMID:22307784
- LUM (lumican): implicated, IDA PMID:15970583
- ACVR1 (activin A receptor type 1): marker via orthology, IEA based on Acvr1 (Rno)
- GP6 (glycoprotein VI platelet): implicated, IMP PMID:18566102
- IL10 (interleukin 10): marker, IEP PMID:16801669
- CSF1R (colony stimulating factor 1 receptor): marker via orthology, IEA based on Csf1r (Rno)
- HGF (hepatocyte growth factor): marker, IEP PMID:16759302
- CD63 (CD63 molecule): marker, IEP PMID:15817881
- TLR4 (toll like receptor 4): implicated, IAGP PMID:15258789
- VWF (von Willebrand factor): marker, IEP PMID:20439183
- PCSK5 (proprotein convertase subtilisin/kexin type 5): marker via orthology, IEA based on Pcsk5 (Rno)
- HEY1 (hes related family bHLH transcription factor with YRPW motif 1): marker via orthology, IEA based on Hey1 (Rno)
- PRL (prolactin): implicated, IAGP PMID:17626900
- CFLAR (CASP8 and FADD like apoptosis regulator): marker via orthology, IEA based on Cflar (Rno)
- NAMPT (nicotinamide phosphoribosyltransferase): marker, IEP PMID:17283255
- PGF (placental growth factor): marker, IEP PMID:17157858
- CCN2 (cellular communication network factor 2): marker via orthology, IEA based on Ccn2 (Rno)
- CETP (cholesteryl ester transfer protein): implicated, IAGP PMID:10619997
- PTGDS (prostaglandin D2 synthase): implicated, IAGP PMID:15325247
- ITGAV (integrin subunit alpha V): marker via orthology, IEA based on Itgav (Rno)
- PPARG (peroxisome proliferator activated receptor gamma): implicated, IAGP PMID:15284449
- SCGB1A1 (secretoglobin family 1A member 1): implicated via orthology, IEA based on Scgb1a1 (Rno)
- HSPG2 (heparan sulfate proteoglycan 2): marker, IEP PMID:16620836
- CD14 (CD14 molecule): implicated, IAGP PMID:15640605; IAGP PMID:16873708

Shown not to apply (1):
- HFE (homeostatic iron regulator): not implicated, IAGP PMID:16886838

Further genes annotated to more specific terms (28):
F2, TIMP2, POTEKP, MTHFR, ACTL7A, ACTG1, GUCY1A1, ACTA2, ACTC1, ACTG2, TLR2, LPA, MFN2, PROCR, F3, CNP, NR1H3, MT2A, HLA-A, ANO1, RNF213, FABP2, ACTA1, THBD, ACTB,
IL4, ACTBL2, PHACTR1

Identifier: DOID:3407
Synonyms: Carotid Arterial Disease; Carotid Arterial Diseases; carotid artery diseases; Carotid Artery Disorder; Carotid Artery Disorders; Carotid Atherosclerotic Disease
Parent terms: is a artery disease; is a cerebrovascular disease
Child terms with annotated genes: carotid stenosis (17); Moyamoya disease (16); carotid artery thrombosis (2)
